Phenotype: embryonic ganglionic branch
Species: Drosophila melanogaster
Database: FlyBase phenotype annotations (phenotypic class, or the anatomical structure affected)

Genes whose perturbation gives this phenotype (3):
- nrv2 (nervana 2): nrv2<23B> PMID:12930776; nrv2<nwu3> PMID:12930776
- Nrg (Neuroglian): Nrg<l7> PMID:12930776
- pyd (polychaetoid): pyd<BG02748> PMID:16782014
